Organism: Danio rerio
Source: Alliance of Genome Resources disease annotations
Evidence codes: IEA electronic annotation

Associated genes (6):
- acaca (acetyl-CoA carboxylase alpha): implicated via orthology, IEA based on Acc (Dme)
- acacb (acetyl-CoA carboxylase beta): implicated via orthology, IEA based on Acc (Dme)
- dusp14 (dual specificity phosphatase 14): implicated via orthology, IEA based on CG15528 (Dme)
- dusp28 (dual specificity phosphatase 28): implicated via orthology, IEA based on CG15528 (Dme)
- si:ch1073-184j22.2 (si:ch1073-184j22.2): implicated via orthology, IEA based on CG15528 (Dme)
- zgc:153044 (zgc:153044): implicated via orthology, IEA based on CG15528 (Dme)

Disease: chromosome 17q12 deletion syndrome
A chromosomal deletion syndrome that has material basis in a chromosome 17q12 deletion and that is characterized by renal cystic disease, maturity onset diabetes of the young type 5, cognitive impairment, developmental delay (particularly of speech), autistic traits and autism spectrum disorder.
Identifier: DOID:0060404
Synonyms: 17q12 microdeletion syndrome
Parent terms: is a autosomal dominant disease; is a chromosomal deletion syndrome
